Organism: Homo sapiens
Source: miEAA, miRWalk GO mature

microRNAs (117):
- hsa-let-7a-5p
- hsa-let-7b-5p
- hsa-let-7c-5p
- hsa-let-7d-5p
- hsa-let-7e-5p
- hsa-let-7f-5p
- hsa-miR-1-3p
- hsa-miR-100-5p
- hsa-miR-101-3p
- hsa-miR-101-5p
- hsa-miR-103a-3p
- hsa-miR-106b-3p
- hsa-miR-107
- hsa-miR-10b-5p
- hsa-miR-122-5p
- hsa-miR-1226-3p
- hsa-miR-1229-3p
- hsa-miR-124-3p
- hsa-miR-1245a
- hsa-miR-125a-5p
- hsa-miR-125b-5p
- hsa-miR-1260a
- hsa-miR-128-3p
- hsa-miR-1285-3p
- hsa-miR-1296-5p
- hsa-miR-1301-3p
- hsa-miR-130b-3p
- hsa-miR-132-3p
- hsa-miR-138-5p
- hsa-miR-146a-5p
- hsa-miR-148b-3p
- hsa-miR-149-5p
- hsa-miR-150-5p
- hsa-miR-155-5p
- hsa-miR-15a-5p
- hsa-miR-16-5p
- hsa-miR-17-3p
- hsa-miR-181a-5p
- hsa-miR-181b-5p
- hsa-miR-182-5p
- hsa-miR-183-5p
- hsa-miR-186-5p
- hsa-miR-187-3p
- hsa-miR-18a-3p
- hsa-miR-18a-5p
- hsa-miR-18b-5p
- hsa-miR-191-5p
- hsa-miR-192-5p
- hsa-miR-193b-3p
- hsa-miR-196a-5p
- hsa-miR-197-3p
- hsa-miR-19b-3p
- hsa-miR-20a-5p
- hsa-miR-21-5p
- hsa-miR-210-3p
- hsa-miR-212-3p
- hsa-miR-214-3p
- hsa-miR-215-5p
- hsa-miR-221-3p
- hsa-miR-222-3p
- hsa-miR-23b-3p
- hsa-miR-24-3p
- hsa-miR-25-3p
- hsa-miR-26b-5p
- hsa-miR-27a-3p
- hsa-miR-296-3p
- hsa-miR-30a-5p
- hsa-miR-30b-5p
- hsa-miR-30d-5p
- hsa-miR-31-5p
- hsa-miR-3144-3p
- hsa-miR-32-5p
- hsa-miR-320a-3p
- hsa-miR-324-3p
- hsa-miR-324-5p
- hsa-miR-326
- hsa-miR-328-3p
- hsa-miR-331-3p
- hsa-miR-335-5p
- hsa-miR-339-5p
- hsa-miR-342-3p
- hsa-miR-342-5p
- hsa-miR-34a-5p
- hsa-miR-361-3p
- hsa-miR-361-5p
- hsa-miR-373-3p
- hsa-miR-374a-5p
- hsa-miR-375-3p
- hsa-miR-377-3p
- hsa-miR-378a-3p
- hsa-miR-378a-5p
- hsa-miR-380-5p
- hsa-miR-421
- hsa-miR-423-3p
- hsa-miR-424-5p
- hsa-miR-454-3p
- hsa-miR-484
- hsa-miR-485-5p
- hsa-miR-504-5p
- hsa-miR-505-3p
- hsa-miR-505-5p
- hsa-miR-562
- hsa-miR-605-5p
- hsa-miR-608
- hsa-miR-612
- hsa-miR-615-3p
- hsa-miR-671-5p
- hsa-miR-7-5p
- hsa-miR-766-3p
- hsa-miR-877-3p
- hsa-miR-92a-1-5p
- hsa-miR-92a-3p
- hsa-miR-92b-3p
- hsa-miR-93-5p
- hsa-miR-935
- hsa-miR-941
- hsa-miR-99b-3p

microRNA set: GO0006302 double strand break repair
